Organism: Caenorhabditis elegans
Source: Alliance of Genome Resources disease annotations
Evidence codes: IEA electronic annotation

Associated genes (1):
- tbx-8 (T-box transcription factor tbx-8): implicated via orthology, IEA based on TBX19 (Hsa), Tbx19 (Mmu)

Disease: adrenocorticotropic hormone deficiency
A hypopituitarrium that is characterized by a decreased or absent production of adrenocorticotropic hormone by the pituitary gland.
Identifier: DOID:0080150
Synonyms: ACTH deficiency; IAD; isolated ACTH deficiency; TBX19-RELATED CONDITION
Parent terms: is a genetic disease; is a Adrenal Insufficiency; is a hypopituitarism; is a hypoglycemia
